GO term: regulation of polarized epithelial cell differentiation
Species: Homo sapiens
Database: Gene Ontology annotations
Description: Any process that modulates the frequency, rate or extent of polarized epithelial cell differentiation.
Identifier: GO:0030860
Parent terms: is a regulation of epithelial cell differentiation; is a regulation of animal organ morphogenesis
Regulates: regulates polarized epithelial cell differentiation
Aspect: biological process
Evidence codes: IDA direct assay

Genes annotated directly (1):
- AJAP1 (adherens junctions associated protein 1): involved in, IDA PMID:14595118
